GO term: membrane depolarization
Species: Gallus gallus
Database: Gene Ontology annotations
Description: The process in which membrane potential decreases with respect to its steady-state potential, usually from negative potential to a more positive potential. For example, the initial depolarization during the rising phase of an action potential is in the direction from the negative steady-state resting potential towards the positive membrane potential that will be the peak of the action potential.
Identifier: GO:0051899
Parent terms: is a regulation of membrane potential
Child terms with annotated genes: membrane depolarization during action potential (21)
Aspect: biological process
Evidence codes: IBA biological aspect of ancestor; IDA direct assay; IEA electronic annotation; ISS sequence or structural similarity

Genes annotated directly (7):
- CHRNA10 (cholinergic receptor, nicotinic, alpha 10 (neuronal)): involved in, IDA PMID:25193338; IBA
- CHRNA4 (cholinergic receptor nicotinic alpha 4 subunit): involved in, IDA PMID:10908297; IBA
- CHRNA7 (cholinergic receptor nicotinic alpha 7 subunit): involved in, IDA PMID:9215704
- CHRNA9 (cholinergic receptor nicotinic alpha 9 subunit): involved in, IDA PMID:25193338; IBA; IEA
- CHRNB2 (cholinergic receptor nicotinic beta 2 subunit): involved in, IDA PMID:10908297; IBA; ISS
- P2RX4 (purinergic receptor P2X 4): involved in, IEA
- P2RX7 (purinergic receptor P2X 7): involved in, IEA

Genes annotated directly: involved in, IBA (5):
CHRNG, CHRNA5, CHRND, CHRNA2, CHRNA1

Genes annotated directly: involved in, IBA; ISS (4):
CHRNB3 CHRNA3 CHRNA6 CHRNB4

Complexes and other annotated entities (7):
- Neuronal nicotinic acetylcholine receptor complex, alpha9: involved in, IDA PMID:25193338
- Neuronal nicotinic acetylcholine receptor complex, 2xalpha4-3xbeta2: involved in, IDA PMID:10908297
- Neuronal nicotinic acetylcholine receptor complex, alpha7: involved in, IDA PMID:9215704
- Neuronal nicotinic acetylcholine receptor complex, 3xalpha4-2xbeta2: involved in, IDA PMID:10908297
- Neuronal nicotinic acetylcholine receptor complex, alpha3-alpha6-beta4: involved in, ISS
- Neuronal nicotinic acetylcholine receptor complex, alpha9-alpha10: involved in, IDA PMID:25193338
- Neuronal nicotinic acetylcholine receptor complex, alpha3-alpha6-beta2-beta3: involved in, ISS

Further genes annotated to more specific terms (21):
- A0A8V1A1B4
- CACNA1B (calcium voltage-gated channel subunit alpha1 B)
- CACNA1C (calcium voltage-gated channel subunit alpha1 C)
- CACNA1D (calcium voltage-gated channel subunit alpha1 D)
- CACNA1F (calcium voltage-gated channel subunit alpha1 F)
- CACNA1G (calcium voltage-gated channel subunit alpha1 G)
- CACNA1S (calcium voltage-gated channel subunit alpha1 S)
- CACNA2D1 (calcium voltage-gated channel auxiliary subunit alpha2delta 1)
- CACNB2 (calcium voltage-gated channel auxiliary subunit beta 2)
- HCN4 (hyperpolarization activated cyclic nucleotide gated potassium channel 4)
- KCNH2 (potassium voltage-gated channel subfamily H member 2)
- LOC395944 (voltage-gated sodium channel SNS)
- SCN11A (sodium voltage-gated channel alpha subunit 11)
- SCN1A (sodium voltage-gated channel alpha subunit 1)
- SCN3A (sodium voltage-gated channel alpha subunit 3)
- SCN4A (sodium voltage-gated channel alpha subunit 4)
- SCN4B (sodium voltage-gated channel beta subunit 4)
- SCN5A (sodium voltage-gated channel alpha subunit 5)
- SCN8A (sodium voltage-gated channel alpha subunit 8)
- SCN9A (sodium voltage-gated channel alpha subunit 9)
- YWHAH (tyrosine 3-monooxygenase/tryptophan 5-monooxygenase activation protein eta)
